Glycine encephalopathy
Homo sapiens, Enrichr library Rare Diseases AutoRIF ARCHS4 Predictions

Set type: genes associated with a disease
Resource: https://amp.pharm.mssm.edu/geneshot/

Genes (200):
ABAT, ABCA2, ABR, ACAP3, ADAM11, ADCY1, ADGRB2, ADGRL1, AGAP2, AK5, ANKRD24, APBB1, APLP1, ARHGEF25, ARHGEF4, ARNT2, ASPNAT, ATP1A2, ATP1A3, ATP1B2, ATP2B2, ATP2B3, ATP6V0A1, B3GAT1, B4GAT1,
BRSK1, BSN, CA11, CABP1, CADM3, CALM1, CALM3, CAMK2A, CAMK2B, CAMK2N1, CAMKK2, CASKIN1, CCK, CDK5R2, CEND1, CHD5, CHN1, CHRM1, CLIP3, CLSTN3, CNTNAP1, CPLX1, CPLX2, CPNE6, DDN,
DIRAS1, DIRAS2, DLG4, DLGAP1, DNAJB2, DNAJC6, DNM1, DOCK3, DYNLL2, EPB41L1, FAIM2, FAM131B, FAM163B, FAM168A, FBXL16, FBXO2, FBXO41, GABBR1, GABRA1, GABRD, GALNT17, GAS7, GDI1, GNAO1, GPRC5B,
GRIN1, HAPLN4, HCN2, HPCA, HPCAL4, IDS, IGSF8, IQSEC3, JPH3, KCNA2, KCNC1, KCNC3, KCNH3, KCNJ10, KCNJ4, KCNJ9, KCNQ2, KCNS1, KCNT1, KIAA0513, KIF1A, KIF3C, KIF5A, KLC2, KNDC1,
LGI3, LMTK3, LYNX1, MAP1A, MAP3K10, MAPK8IP1, MAPK8IP2, MAPRE3, MAPT, MGAT5B, MTSS2, MTURN, NAPB, NCDN, NCS1, NDRG2, NDRG4, NGEF, NPTXR, NRGN, NRXN2, NYAP1, OGDHL, OLFM1, PACSIN1,
PAQR6, PCDHGC5, PDZD4, PHF24, PHYHIP, PIP5K1C, PKD1, PLEKHB1, PNMA8B, PPFIA3, PPFIA4, PPP2R2C, PPP3R1, PRKAR1B, PRKCZ, PRRT2, PSD, RAB3A, RAB6B, RAP1GAP, RAPGEF4, RASGRF1, RIMS3, RP5-1187M17.10, RPH3A,
RUNDC3A, SCAMP5, SCN1B, SCN2B, SEPTIN4, SEPTIN5, SLC12A5, SLC17A7, SLC1A2, SLC22A17, SLC25A18, SLC25A23, SLC6A1, SLC6A17, SLC6A7, SLC8A2, SNAP25, SNAP91, SNCB, SNPH, SPTAN1, SPTBN4, SRCIN1, STMN3, STX1B,
STXBP1, SULT4A1, SV2A, SV2B, SYN1, SYN2, SYNGR1, SYP, SYT1, SYT11, TEF, THRA, TMEM151B, TMEM59L, TMOD2, TOLLIP, TPPP, TUBB4A, UNC13A, UNC5A, VAMP2, VSNL1, WBP2, YWHAG, YWHAH
